pineal gland cancer
Homo sapiens, Harmonizome dataset DISEASES Text-mining Gene-Disease Association Evidence Scores

An endocrine gland located_in the pineal gland located in the brain. (Human Disease Ontology, DOID_5032)

Set type: disease
Association: gene-disease associations from automated text-mining of biomedical literature
Measurement: association by text-mining

Genes (76):
PTPRS, OR4C12, SYP, ASMT, CADPS, RFX3, ZFHX4, ENO2, NIBAN1, PCDHGA10, SAG, RGS16, GFAP, POU5F1, LINC00207, AFP, SCGN, CLDN3, POU4F2, RBFOX3, CHGA, SLC22A3, NEU2, AANAT, TTR,
DICER1, MAP2, SCRT1, OPN4, NES, RHO, HOXD13, SOX4, RLBP1, PANX1, PPEF1, RB1, KRT18, PRAME, COL11A1, NEFM, CRX, INA, FLI1, TFE3, SOX10, CDSN, RBP3, CD99, SMARCB1,
CDH1, KRT8, HNF1B, TPH1, CDAN1, AGO2, CLDN1, CD9, ALPG, ALPP, ALPL, CLDN7, CRYAB, MAP4, NANOG, TP53, COL7A1, CD24, MIB1, PTER, CD34, IGF1, SOX2, PTPRC, MLANA,
CDK6
